# outer membrane

Organism: Pseudomonas aeruginosa PAO1
Source: Gene Ontology annotations
Aspect: cellular component
Evidence codes: IBA biological aspect of ancestor; IDA direct assay; IEA electronic annotation; IMP mutant phenotype; TAS traceable author statement

The external membrane of Gram-negative bacteria or certain organelles such as mitochondria and chloroplasts; freely permeable to most ions and metabolites.

Genes annotated directly (16):
- fiuA (ferrichrome receptor FiuA): located in, IDA PMID:16484199; IEA
- foxA (ferrioxamine receptor FoxA): located in, IDA PMID:16484199; IEA
- hasR (heme uptake outer membrane receptor HasR): located in, IMP PMID:10658665; IEA
- oprD (porin D): located in, IDA PMID:2120174
- oprE (anaerobically-induced outer membrane porin OprE): located in, IDA PMID:2120174
- oprF (outer membrane porin F): located in, TAS PMID:2836364
- oprI (outer membrane lipoprotein OprI): located in, IDA PMID:6183370
- PA0151 (TonB-dependent receptor): located in, IDA PMID:18086184; IEA
- PA2057 (hypothetical protein): is active in, IBA | located in, IDA PMID:18086184
- PA2070 (hypothetical protein): is active in, IBA | located in, IDA PMID:18086184
- PA2089 (hypothetical protein): is active in, IBA | located in, IDA PMID:18086184; IEA
- PA2590 (hypothetical protein): is active in, IBA | located in, IDA PMID:18086184; IEA
- PA2783 (hypothetical protein): located in, IDA PMID:25488299
- PA4897 (hypothetical protein): located in, IDA PMID:18086184; IEA
- pfeA (ferric enterobactin receptor): located in, IDA PMID:8419284
- phuR (heme/hemoglobin uptake outer membrane receptor PhuR): located in, IMP PMID:10658665; IEA

Genes annotated directly: located in, IEA (29):
- pilQ (type 4 fimbrial biogenesis outer membrane protein PilQ)
- femA (ferric-mycobactin receptor FemA)
- xqhA (secretion protein XqhA)
- fecA (Fe(III) dicitrate transporter FecA)
- PA5108 (hypothetical protein)
- PA1302 (heme utilization protein)
- vreA (hypothetical protein)
- opr86 (outer membrane protein Opr86)
- PA3404 (hypothetical protein)
- PA4974 (hypothetical protein)
- PA3988 (hypothetical protein)
- xcpQ (type II secretion system protein D)
- popN (type III secretion outer membrane protein PopN)
- oprG (outer membrane protein OprG)
- PA1365 (siderophore receptor)
- PA2543 (hypothetical protein)
- fpvA (ferripyoverdine receptor)
- PA0328 (hypothetical protein)
- plpD (patatin-like protein)
- osmE (OsmE family transcriptional regulator)
- PA0685 (type II secretion system protein)
- PA1222 (membrane-bound lytic murein transglycosylase A)
- PA3535 (serine protease)
- fpvB (second ferric pyoverdine receptor FpvB)
- PA1053 (hypothetical protein)
- ostA (organic solvent tolerance protein OstA)
- omlA (outer membrane lipoprotein OmlA)
- aprF (alkaline protease secretion protein AprF)
- PA3819 (hypothetical protein)

Further genes annotated to more specific terms (83):
algE, algK, bamD, blc, cupA3, cupB3, cupC3, czcC, estA, exsB, flgH, fptA, lppL, lptF, mliC, opmD, opmQ, oprB, oprC, oprH, oprJ, oprL, oprM, oprN, oprO,
oprP, PA0040, PA0165, PA0192, PA0234, PA0434, PA0781, PA0833, PA1041, PA1238, PA1271, PA1288, PA1322, PA1382, PA1613, PA1764, PA1875, PA1922, PA1951, PA2289, PA2335, PA2463, PA2525, PA2633, PA2837,
PA2865, PA2900, PA2911, PA3268, PA3521, PA3623, PA3764, PA3800, PA3894, PA4000, PA4144, PA4156, PA4423, PA4460, PA4514, PA4589, PA4592, PA4624, PA4652, PA4668, PA4675, PA4837, PA4924, PA5052, PA5158,
pagL, pcoB, pilF, pirA, pscC, pscJ, pslD, yfiB

Identifier: GO:0019867
Parent terms: is a membrane
Child terms with annotated genes: cell outer membrane (118)
